Organism: Escherichia coli K-12
Source: Gene Ontology annotations
Aspect: biological process
Evidence codes: IEA electronic annotation; IMP mutant phenotype

Genes annotated directly (2):
- tehB (tellurite methyltransferase): acts upstream of or within, IMP PMID:11032735 | involved in, IEA
- tehA (tellurite resistance protein): acts upstream of or within, IMP PMID:9021204

GO term: response to tellurium ion
Any process that results in a change in state or activity of a cell or an organism (in terms of movement, secretion, enzyme production, gene expression, etc.) as a result of a tellurium ion stimulus.
Identifier: GO:0046690
Synonyms: response to tellurium
Parent terms: is a response to oxygen-containing compound
